autosomal recessive dyskeratosis congenita 3
Caenorhabditis elegans, Alliance of Genome Resources disease annotations

A dyskeratosis congenita that has material basis in an autosomal recessive mutation of the WRAP53 gene on chromosome 17p13.1.

Identifier: DOID:0070019
Synonyms: DKCB3; WRAP53-RELATED CONDITION
Parent terms: is a Autosomal Recessive Dyskeratosis Congenita
Evidence codes: IEA electronic annotation

Associated genes (1):
- tcab-1 (WD_REPEATS_REGION domain-containing protein): implicated via orthology, IEA based on WRAP53 (Hsa)
